# MP_ABNORMAL_PARASYMPATHETIC_NERVOUS_SYSTEM_PHYSIOLOGY

Organism: Mus musculus
Source: MSigDB 2026.2.Mm, Mammalian Phenotype Ontology

any functional anomaly of the part of the autonomic nervous system that innervates smooth muscle, cardiac muscle and glands and generally acts to conserve resources and restore homeostasis, often with effects reciprocal to the sympathetic nervous system

Members (10):
- Mecp2 (methyl CpG binding protein 2)
- Cpeb2 (cytoplasmic polyadenylation element binding protein 2)
- Ndufs4 (NADH:ubiquinone oxidoreductase core subunit S4)
- Slc17a6 (solute carrier family 17 (sodium-dependent inorganic phosphate cotransporter), member 6)
- Kdm6b (KDM1 lysine (K)-specific demethylase 6B)
- Robo3 (roundabout guidance receptor 3)
- Cela2a (chymotrypsin-like elastase family, member 2A)
- Dbx1 (developing brain homeobox 1)
- Nhlh1 (nescient helix loop helix 1)
- Ndn (necdin, MAGE family member)

Exact source: MP:0006277
